Retroperitoneal Liposarcoma
Homo sapiens, Harmonizome dataset DisGeNET Gene-Disease Associations

Link: https://www.disgenet.org/browser/0/1/0/C2063389
Set type: disease
Association: gene-disease associations curated from genetic association studies
Measurement: genetic association by data aggregation from genome-wide association and other genetic association studies

Genes (9):
- FOLH1 (folate hydrolase 1)
- FPGS (folylpolyglutamate synthase)
- IGFN1 (immunoglobulin like and fibronectin type III domain containing 1)
- LOC400736
- MDM2 (MDM2 proto-oncogene)
- NFATC3 (nuclear factor of activated T cells 3)
- SST (somatostatin)
- TCL1A (TCL1 family AKT coactivator A)
- TP53 (tumor protein p53)
